# embryonic development variant

Organism: Caenorhabditis elegans
Source: WormEnrichr library Phenotype AutoRIF
Set type: genes linked to the term through PubMed papers that mention both

Genes (30):
- unc-33 (Amidohydrolase-related domain-containing protein;Protein unc-33)
- exo-3 (DNA-(apurinic or apyrimidinic site) endonuclease;exodeoxyribonuclease III)
- ubh-1 (Ubiquitin carboxyl-terminal hydrolase)
- his-72 (Histone H3.3 type 2)
- mys-1 (Histone acetyltransferase Tip60 homolog)
- ubc-14 (Ubiquitin-conjugating enzyme E2 G2)
- hpl-1 (Chromobox protein homolog hpl-1)
- htz-1 (Histone H2A.V)
- pho-1 (Intestinal acid phosphatase)
- sel-12 (Presenilin sel-12)
- lin-13 (Zinc finger protein lin-13)
- ape-1 (Apoptotic enhancer 1 protein)
- htas-1 (Histone H2A)
- usp-46 (Ubiquitin carboxyl-terminal hydrolase 46)
- pha-4 (Defective pharyngeal development protein 4)
- cdc-25.1 (M-phase inducer phosphatase cdc-25.1)
- ubc-20 (UBC core domain-containing protein)
- him-10 (Kinetochore protein Nuf2 homolog)
- ssl-1 (Helicase ssl-1)
- apn-1 (Apurinic-apyrimidinic endonuclease)
- hpl-2 (Chromobox protein homolog hpl-2)
- ned-8 (Ubiquitin-like protein NEDD8)
- ceh-22 (Homeobox domain-containing protein;Homeobox protein ceh-22)
- hcp-3 (Histone H3-like centromeric protein hcp-3)
- utx-1 (JmjC domain-containing protein)
- let-70 (Ubiquitin-conjugating enzyme E2 2)
- mys-2 (Histone acetyltransferase)
- unc-44 (AO66 ankyrin;Ankyrin-2;Trans-sialidase;UNC-44;ZU5 domain-containing protein)
- knl-1 (Outer kinetochore KNL1 complex subunit knl-1)
- his-71 (Histone H3.3 type 1)
